Organism: Homo sapiens
Source: Harmonizome dataset HuGE Navigator Gene-Phenotype Associations
Set type: phenotype
Association: gene-phenotype associations by automated GWAS curation
Measurement: genetic association by text-mining

Genes (9):
- AR (androgen receptor)
- CALCR (calcitonin receptor)
- COL1A1 (collagen type I alpha 1 chain)
- COL1A2 (collagen type I alpha 2 chain)
- ESR1 (estrogen receptor 1)
- IL6 (interleukin 6)
- LRP5 (LDL receptor related protein 5)
- TNFRSF11B (TNF receptor superfamily member 11b)
- VDR (vitamin D receptor)

Gene set: Fractures, Stress
